Gene set: GATA1 26923725 Chip-Seq HPCs Mouse
Species: Mus musculus
Database: Enrichr library ChEA 2022
Study: PMID:26923725
Set type: target genes near binding peaks of a transcription factor in ChIP experiments
Resource: https://maayanlab.cloud/chea3/

Genes (160):
Dlx4 Npvf Zfhx3 Snca Tbcel Bmp2 Ywhaz Erp27 Mrpl36 Rps24 Fank1 Aoc3 Ppp2r5e Numa1 Sorcs2 Slc26a8 Smpdl3b Msh2 Stxbp1 Ets2 Zbp1 Mst1 Actr1a Cep70 Cpox
Zdhhc24 Ldlrad3 Tet1 Arhgef7 Gal3st1 Reep1 Socs3 Mbtps1 Cd70 Atp6v1c1 Asah2 Zdhhc14 Irs2 Tbx3 Otp Dpm1 Rasgef1c Cdk19 Nuf2 Hgsnat Runx1 Phf21a Blcap Jph2 Adap1
Gtsf1 Sh2d4a Tgif1 Myo10 Snapc5 Poc5 Elac2 Smo Lgals9 Tada1 Il22ra1 Coch Usp28 Sox11 Ccdc90b Inpp5f Gpr137 Ctdp1 Zfr2 Siglec15 Zfpm1 Rnf24 Kif26b Pde1b Tmem131
Ube2g1 Mmd2 Fndc3a Grip1 Rgs6 Ifngr2 Mphosph6 Pi16 Lonp1 Brdt Ift56 Lypd1 Lima1 Slc26a3 Nxph3 Mfsd2b Agps Cd82 Cd55 Odc1 Hmgn5 Zyg11a Myo1f Itsn1 Phpt1
Nlk Mccc1 Get4 Rnf150 Tbx21 Wwox Pbx1 Il15 Hic2 Tsnax Dpf3 Phactr1 Mchr1 Dlg1 Susd5 Ncoa3 Serbp1 Zdhhc19 Caps2 Dynlrb2 Gnat1 Rhbdl3 Ankfy1 Exoc6b Atp6v1b2
Dab2ip Csk Kif11 Ifng Slc1a4 Hs3st2 Hbs1l Ino80b Pdcd2l Psat1 Dnmt3b Nuak1 Klf16 Uck1 Isx Diras2 Irx5 Smad7 Sh3pxd2b Patz1 Rps29 Anks1b Onecut3 Dad1 Paxip1
Ptgis Bin1 Rasgrf2 Stk31 Prpf18 Cdc42bpb St8sia4 Thsd7b Dppa4 Iqgap3
